Organism: Homo sapiens
Source: Harmonizome dataset HPO Gene-Disease Associations
Set type: phenotype
Association: gene-phenotype associations by mapping disease genes to disease phenotypes
Measurement: association by data aggregation

Genes (14):
RFXAP, IGLL1, CIITA, IGHM, IKBKB, CD79B, RFXANK, BLNK, PIK3R1, IL2RG, RFX5, BTK, LRRC8A, CD79A

Gene list: agammaglobulinemia
A B cell deficiency that is caused by a reduction in all types of gamma globulins. (Human Disease Ontology, DOID_2583)
Link: http://compbio.charite.de/hpoweb/showterm?id=HP:0004432
